Set: Growth Hormone Treatment
Species: Homo sapiens
Database: Harmonizome dataset DisGeNET Gene-Disease Associations
Link: https://www.disgenet.org/browser/0/1/0/C0744483
Set type: disease
Association: gene-disease associations curated from genetic association studies
Measurement: genetic association by data aggregation from genome-wide association and other genetic association studies

Genes (19):
ACAN, ADIPOQ, B4GALT7, BCL2, COMP, CRK, FAT4, FGFR3, GH1, GHR, GHRHR, IGF1, IGF1R, IGFBP3, LIPE, LPL, RETN, SHOX, UROD
